Gene set: i-kappab phosphorylation
Species: Homo sapiens
Database: Harmonizome dataset GO Biological Process Annotations 2015
Description: The process of introducing a phosphate group into an inhibitor of kappa B (I-kappaB) protein. Phosphorylation of I-kappaB targets I-kappaB for ubiquitination and proteasomal degradation, thus releasing bound NF-kappaB dimers, which can translocate to the nucleus to bind DNA and regulate transcription. (Gene Ontology, GO_0007252)
Link: http://amigo.geneontology.org/amigo/term/GO:0007252
Set type: biological process

Genes (12):
CHUK, DAB2IP, ERC1, IKBKB, IKBKE, MAP3K7, PRDX4, TLR2, TLR3, TLR4, TLR7, TLR9
